FADRACICLIB
Homo sapiens, DGIdb

Targets (4):
- CDK9 (cyclin dependent kinase 9): inhibitor; GuideToPharmacology, TTD
- KMT2A (lysine methyltransferase 2A): JAX-CKB
- CDK2 (cyclin dependent kinase 2): inhibitor; GuideToPharmacology, TTD
- CCNE1 (cyclin E1): CIViC
